Organism: Schizosaccharomyces pombe
Source: Gene Ontology annotations
Aspect: biological process
Evidence codes: IEA electronic annotation

Genes annotated directly (1):
- tsp0 (tspO-like protein): involved in, IEA

Further genes annotated to more specific terms (13):
ght3, liz1, mpc1, mpc2, mug86, oac1, pet1, pet2, SPOM_SPAC1039.04, SPOM_SPAC11D3.18C, SPOM_SPBC1683.12, tna1, vht1

GO term: monocarboxylic acid transport
The directed movement of monocarboxylic acids into, out of or within a cell, or between cells, by means of some agent such as a transporter or pore.
Identifier: GO:0015718
Parent terms: is a carboxylic acid transport
Child terms with annotated genes: acetate transport (1); pyruvate transport (2); phosphoenolpyruvate transport (2); biotin transport (1); pantothenate transmembrane transport (1); isopropylmalate transport (1); aldonate transmembrane transport (1); dethiobiotin import across plasma membrane (1); nicotinate transport (4)
